# GOBP_ESTABLISHMENT_OF_MITOTIC_SPINDLE_LOCALIZATION

Organism: Homo sapiens
Source: MSigDB 2026.2.Hs, GO biological process

establishment of mitotic spindle localization

Members (37):
NDE1, ESPL1, DCTN1, ZW10, ENKD1, ANKFN1, CCDC66, PKHD1, CLASP2, SAPCD2, CDK5RAP2, NUSAP1, DYNLT1, NDC80, BCCIP, HTT, NUMA1, CLASP1, INSC, ITGB1, CENPA, MAPRE1, INPPL1, GPSM1, GPSM2,
KPNB1, GNAI1, PAFAH1B1, NDEL1, ARHGEF2, GJA1, MISP, KAT5, HDAC3, SPDL1, NSFL1C, UBXN2B

Exact source: GO:0040001
